FSD1L
Homo sapiens, miEAA, miRTarBase mature

microRNAs (20):
hsa-miR-1305, hsa-miR-130a-5p, hsa-miR-136-5p, hsa-miR-181a-5p, hsa-miR-181b-5p, hsa-miR-181c-5p, hsa-miR-181d-5p, hsa-miR-23a-3p, hsa-miR-23b-3p, hsa-miR-23c, hsa-miR-3145-5p, hsa-miR-379-3p, hsa-miR-380-3p, hsa-miR-411-3p, hsa-miR-4495, hsa-miR-4668-3p, hsa-miR-4786-3p, hsa-miR-500a-5p, hsa-miR-501-5p, hsa-miR-508-5p
